SLC17A8 (Homo sapiens): relations recorded in curated interaction databases

SLC17A8 interacts with CYP4F2 (IntAct/BioGRID) [PMID 32296183]; DNAJC5 (IntAct/BioGRID) [PMID 29997244]; RHBDD1 (BioGRID) [PMID 33961781]; SARAF (BioGRID) [PMID 33961781]; TMEM120B (IntAct/BioGRID) [PMID 32296183]; YIPF6 (IntAct/BioGRID) [PMID 32296183].